# complement component 2 deficiency

Organism: Homo sapiens
Source: Alliance of Genome Resources disease annotations
Evidence codes: IAGP association of genotype and phenotype

A complement deficiency that is characterized by recurrent bacterial infections, has material basis in autosomal recessive inheritance of mutation in the C2 gene.

Associated genes (1):
- C2 (complement C2): implicated, IAGP

Identifier: DOID:0060295
Synonyms: C2D; C2 DEFICIENCY
Parent terms: is a complement deficiency
